Organism: Homo sapiens
Source: ChIP-Atlas target genes
Method: ChIP-seq peaks within 1 kb of the transcription start site, averaged over public experiments; at most 1,000 genes are listed

Genes ranked by mean peak score (1000):
HEXIM2, H4C12, GTF2IRD2B, H4C3, H4C15, H4C14, H4C11, NFYC, SRCAP, LOC730183, WDR74, MDM4, EPC1, SRSF6, H4C8, ZC3H6, RPL5, LUC7L2, S100A13, MTRNR2L8, MARCHF7, CHTOP, BRWD1, HSPA8, PCIF1,
EIF2D, HNRNPA3, KMT2A, EIF4B, ZNF76, H1-2, INO80D, HNRNPUL1, EEF1A1, GABPB2, SSBP2, ZBTB4, RCOR3, POLR3E, ACYP2, CCNL1, DDX39B, POLR2A, KNL1, CSDE1, FMC1-LUC7L2, POLG, FMC1, RPL37, SRSF7,
ELOB, YWHAE, NDUFS7, NACA, ILF2, GBA1, SRSF3, KNTC1, NCOA7, MRPL3, PRRC2A, PCBP1, LRRC37A3, SNRPB, RMI1, HNRNPK, SIRT4, ZC3H4, MTF2, POLDIP3, DDX50, OCIAD1, UNK, CWC25, PCBP2,
GTF3C6, MTRNR2L2, TIA1, NKIRAS1, GTF2I, SCAF8, CFAP418, KEAP1, ZNF335, TRA2B, PRMT5, TBL1XR1, RPL15, MRPL48, MORF4L1, YTHDF2, KMT5B, RPS3, ZNF518A, SACM1L, SRSF1, DYNC2I2, DRC8, DPP9, NME1-NME2,
NME1, DDX17, ANKRD40, RPS7, RHBDD3, EWSR1, EIF4G1, KMT2E, RPL29, NUCKS1, ZNF143, DDX59, HNRNPH3, RAB11A, ERCC6L2, EIF1, PBLD, UBE2D3, SF3B3, COG4, NBN, RNF220, HNRNPH1, RPS5, RAD23B,
C12orf57, RPL37A, H2AC20, DPY19L4, SRSF10, RPL11, H2BC21, TRDMT1, H2BC18, RPL6, H4C5, CTNNB1, GTF2IRD2, H3C13, H2AC21, STX16, MAT2A, MYNN, TXNDC15, ZMPSTE24, RPS14, SMARCE1, FUS, PPIA, MSL2,
CLTC, CBX3, EIF4A2, SRRM2, CDK12, DDX6, HMGB1, H2AC19, H2AC18, UBAP2L, LTAP1, HNRNPA2B1, RPS29, BMS1, UFC1, ARIH1, ADNP, LTA4H, DNAJB12, RPS3A, CKS2, H4C2, CPNE1, RBM12, SLTM,
NUF2, KBTBD4, NDUFS3, BRD2, H2BC12, H2AC12, MCL1, SLC3A2, RPS6, TMEM242, CALM2, KMT2D, SSBP1, RPL10A, H2BC4, PRCC, CNBP, ATF4, MICU2, RBBP5, FBXW4, H4C4, RPS8, EBAG9, PPP6R3,
ATXN7L2, H2AC6, RPL22L1, GTF3C3, H3C2, ZBTB45, FBXO31, COX20, NAPEPLD, CBX5, RPL3, DCAF8, POLR2J3, ACBD6, VPS52, RPS18, RFX3, MAN2C1, DR1, MRPL1, DDX5, DCP1A, RPL24, EIF3E, H1-4,
PTMA, ASXL1, RPL31, HNRNPA1, SERBP1, TRA2A, SLC38A2, ZC3H11A, TM9SF4, AP1G1, MATR3, HNRNPR, INO80, SNRNP35, COX16, SRRT, NCOA5, TMBIM4, TCERG1, NARF, SLC24A1, DUS1L, INTS14, ZBTB37, RPL21,
FNBP4, NUDCD3, EIF5, RNF6, RPS15A, CACYBP, LSM14A, BPTF, ZC3HC1, RITA1, DDX54, SREK1, PLEKHM3, TSEN15, TUBGCP3, MAPK1IP1L, ZNF574, CDC25C, H2BC11, GABPB1, BCAR3, RPL41, USPL1, H2AC11, SRSF2,
MFSD11, SELENOT, KLHL20, SOD2, KDM3A, PPP4R3A, MKLN1, ILF3, ATP5MC2, FRA10AC1, RAD23A, MMAA, ALG3, USE1, DRC9, FAM53C, SNRPD1, PUM1, EEF1AKMT4-ECE2, EEF1AKMT4, CALM1, LSM5, NPM1, TOR1AIP1, CUL5,
METTL26, CRADD, CYB561A3, TMEM138, HSPA9, H3C14, RPL12, LRSAM1, GTF2H2C, USF1, H3C15, SRSF5, GTF2H2C_2, GSK3B, TPT1, SNRPB2, UBE2L3, PFKM, RPL35A, HUS1, UBC, TASOR, ZNF830, CCT6B, TSLIG3B,
RPS15, REPIN1, RBM8A, ZNF839, LAMP1, TOB2, SENP1, RBM25, IBA57, BTF3, MRPL44, FASTKD4, SETDB1, DYNLT2, ERMARD, RPL35, ARPC5L, ALKBH3, SENP6, PEX3, ADAT2, KANSL1, SPIDR, YTHDC1, BCLAF1,
RPL13, TACO1, SDHAF2, CPSF7, DYRK1A, DCAF10, ZCCHC3, CCDC59, H3C1, H4C1, TAF4, WTAP, RPL13A, CASC3, HECTD1, HSPA6, UBB, ANP32E, HEXIM1, SFPQ, HDAC4, DRG2, NSRP1, SP1, COQ8A,
RPS27, ATF1, USP47, HMGN2, FAM133B, RPL17-C18orf32, RPL17, RPS20, EIF4G2, CLK1, CCT7, RPL32, CUL4A, MGME1, USP54, TOB1, LUC7L3, ZER1, USP40, SNX5, HNRNPD, PCID2, C1orf53, PRDX1, IMPACT,
FAM227B, DTWD1, TSC1, FEM1B, GFI1B, SECISBP2, ZNF341, MRPS18B, C2CD5, TRMO, LARP1, RPTOR, PAIP1, NFX1, SRP9, TAF15, OPA1, ZBTB35, C17orf75, RPL7A, MED22, CCZ1B, SOX6, C11orf58, CITED2,
SCAND1, PIP4K2B, CCNI, ZNF280D, AAR2, MARCHF6, TAF13, GART, DDX1, CDC73, HERPUD1, ING3, G3BP1, DEDD, RPL23, KANSL2, EIF2S2, TM2D1, HDLBP, ZNF621, PPP4R3B, KLF7, NFKBIA, RPS19, GOSR1,
MMADHC, NR1H3, YJU2, EEF2, IL4I1, CIPC, INO80C, SMIM10L1, PRH1-TAS2R14, PFDN4, NCOA6, ZNF524, FIZ1, HNRNPDL, ZNFX1, RPL23A, SRSF4, POLE4, SEPTIN2, CCDC107, COIL, CREBZF, RBBP4, DMTF1, PUF60,
SBNO1, ACP2, ZNF398, KAT6A, TATDN1, NDUFB9, TP53BP2, NSMAF, EP300, SEPTIN7, TVP23B, PUM2, PTBP1, POLR2M, ZNF384, CCAR2, ZNF207, RPS26, SMG5, RBM12B, ST7L, CAPZA1, ATF5, HSP90AB1, PPIL1,
DNAJB4, SNF8, MAK16, TMEM18, TMEM267, SUMF1, MPDU1, LOC100996842, NUP62, COMMD1, TRIP4, ITGB1, TSLIG1, GTF2H2, TARDBP, MEPCE, MDM2, ZNF24, MTHFD2, YARS1, RBBP6, SNRPE, GSTA4, PSMD8, BANF1,
TEFM, PSMD3, S100PBP, ZWILCH, RPL4, TATDN3, NSL1, CCT4, GDI2, SF3B4, RRP15, EIF1AD, PIGO, RIMOC1, MANBAL, ATAD2, ACTB, CASD1, SLC44A1, SMARCD2, NUCLEOLIN, ARHGDIA, ZZEF1, CYB5D2, PCNP,
HNRNPU, DSTYK, ZNF148, ZNF770, CZIB, AKAP10, GOLPH3, SEC14L1, STX18, FAIM, TIGD1, EIF4E2, H3C3, ZNF460, TAF1D, BKGD, H2BC5, CSNK1D, TBL1X, RPRD2, INTS6, SAR1B, WARS2, POGZ, SDCBP2,
MRPS35, RBM14-RBM4, RBM14, USP42, WDR11, HPS5, GTF2H1, DCPS, TRIM52, GTPBP4, PRRC2B, ZFX, XPOT, COQ9, CIAPIN1, NSFL1C, YTHDF3, HECTD2, GTF2A1, ALG10B, KDM5C, H2BC15, H2AC15, WDR36, CHD1L,
THUMPD3, RPL27A, RNPS1, RPSA, BRIX1, BCL2L1, NOP58, EIF4A1, LANCL2, ZCWPW1, EFTUD2, DNAAF19, STAG1, UTP3, RANBP2, PDE12, RAD52, ARHGEF7, SARAF, SF3A3, ZFP1, RPL9, LIAS, SFSWAP, RBL1,
NRDC, SETD5, ARF6, IPO9, ARFGEF2, RPL26, TUBA1B, ZKSCAN2, SUPT3H, TTI2, NFE2L2, TMEM101, PPP6R1, RUVBL1, RBM28, PSMA1, ATXN7L3B, KIF5B, DAZAP2, TMEM168, YWHAG, UFL1, LATS1, TSPAN10, NPLOC4,
MIA3, RPL19, BAZ1B, CCT2, THAP5, DNAJB9, JUND, ZMYND8, TNPO1, TMEM259, DARS1, RCOR1, UQCC6, PSMF1, TMEM41A, KRR1, SEC24C, NSD1, TTC3, DUS3L, EPC2, USP22, PIGP, TMEM106B, AZIN1,
ACAD9, GLUL, TMEM222, UBQLN1, SCYL3, RPL27, RPS12, PSMD14, PPP5D1P, CALM3, DHX9, SEC62, RPS10-NUDT3, RPS10, RBM22, RAF1, HNRNPAB, RPS2, NDUFB1, CPSF2, NDUFC2-KCTD14, NDUFC2, FBXO4, ITFG2, SNRNP70,
H2BC8, H2AC8, HNRNPC, RAD50, AP3S2, TMA16, RPS6KC1, DCT, METTL9, HMGN4, GARS1, UBIAD1, SPG11, ZNF326, CSE1L, ING5, COA6, COPZ1, EIF3A, C19orf48P, NDUFAF1, POLE3, C9orf43, PPRC1, SLC39A13,
ARL14EP, KRCC1, KLF6, COX7C, PCYT1A, RPS23, ATP6AP1L, BRF2, RFX1, UBE2I, ZFAND5, MTBP, MRPL13, RPLP0, NRF1, HIRIP3, RPL8, PAFAH2, MED23, ADAR, RPS4X, SLC33A2, E2F3, PPIP5K2, GIN1,
HSPD1, HSPE1-MOB4, HSPE1, ZNF497, MRPL40, HIRA, UBE2S, PHB2, DNAJC25-GNG10, DNAJC25, WDR43, H1-3, ENSA, SSRP1, MRPS7, GGA3, BOD1L1, SUGCT, MPLKIP, SFT2D3, ARID1A, GTF3C5, APTX, PRDM10, PDE7A,
RPL30, ENOPH1, LOC100287896, LIPT2, NAA38, DDX19B, MTHFS, DHX8, MEMO1, PPP1R8, GALK2, ZNF274, RAD21, RRP1B, SUCLG2, REXO4, STT3B, TEN1, ACOX1, HSF2BP, USP30, EIF4H, EIF2B5, ICE2, GATAD1,
XTBD1, GBE1, AMD1, ZNF561, LARP1B, SLC71A1, ARPP19, VPS13B, TFRC, RPL38, USP1, TEX22, TAF7, MRPS15, KAT5, PRADC1, DNTTIP2, PPP2R1A, COMMD10, INTS5, FBXL5, SPRYD4, DIDO1, TANK, ELF1,
FNTA, GABPA, ATP5PF, SMG8, MRPL21, IGHMBP2, CANX, U2SURP, H2AX, ATR, ZFP62, MED1, BLOC1S6, KPNB1, DCAF6, THOC1, RUSF1, GSTCD, VPS29, RAD9B, EFHB, ASH2L, JRK, LNPEP, ZNF425,
HSP90AA1, INTS12, BCL7B, SLC5A6, ATRAID, ZNF644, HNRNPA0, ZBTB25, RBMX, ZBTB1, ASCC1, ANAPC16, PEX39, PRPF38B, TCF12, ZCWPW2, AZI2, UBE2Z, POLR3B, RSRP1, TRIM44, S100A2, KHDC4, URGCP, MGAT1,
MTIF2, BNIP1, CSNK1A1, TZMP1, MPC2, MBTPS2, NCOA3, MTA3, B4GAT1, OTUB1, RPLP1, TAF9, RAD17, AK6, C19orf12, RAB5A, USP24, VPS16, PCED1A, VWA8, TMEM68, TGS1, ZKSCAN1, ANP32B, NUP205,
KDM2A, NEK9, NSUN4, AGK, TLK2, MRPL58, CCAR1, PAXBP1, COPS2, MED18, ZDHHC4, FUBP1, DNAJA1, VPS45, CYB561, TUBB4B, HNRNPL, TOPORS, EIF3B, MBNL1, TTC17, CSNK2A1, KANSL3, AARS1, KDM1A,
NDUFS4, JMJD1C, TRIP11, PPEF1, SEC22B, NUFIP2, SHF, SELENOH, C1orf74, SLC33A1, PET117, KAT14, TRIB1, ZBTB38, RBM33, CGGBP1, PSMC3, H4C9, INTS2, SUMO2, DUSP12, RNF7, ERBIN, MRPL42, LAMTOR1,
PWP1, DDX42, CCDC47, BCL2L13, SUGT1, NGRN, MRPL27, EME1, RAD54L2, NOL11, XRN2, TDG, MAGOHB, PHC3, UMPS, COMMD2, PXT1, KCTD20, ALG13, ERAP1, EIF3D, QSER1, STXBP3, RUFY1, PARP2,
EZH2, EIF4E, PPM1A, RPL18A, LSG1, TGOLN2, MYLIP, HDAC2, SNRPD3, GUCD1, CAPZA2, KLHL12, TEX14, RAD51C, SUB1, ALDOA, ATE1, PPP1R15B, C2orf42, TOR1A, RPS24, ZC3H15, YEATS4, PIGW, MYO19

Factor: BRD4 (bromodomain containing 4)
